Influenza
Homo sapiens, Harmonizome dataset DisGeNET Gene-Phenotype Associations

A viral infectious disease that results_in infection, located_in respiratory tract, has_material_basis_in Influenzavirus A, has_material_basis_in Influenzavirus B, or has_material_basis_in Influenzavirus C, which are transmitted_by droplet spread of oronasal secretions during coughing, sneezing, or talking from an infected person. It is a highly contagious disease that affects birds and mammals and has_symptom chills, has_symptom fever, has_symptom sore throat, has_symptom runny nose, has_symptom muscle pains, has_symptom severe headache, has_symptom cough, and has_symptom weakness. (Human Disease Ontology, DOID_8469)

Link: https://www.disgenet.org/browser/0/1/0/C0521839
Set type: phenotype
Association: gene-phenotype associations curated from genetic association studies
Measurement: genetic association by data aggregation from genome-wide association and other genetic association studies

Genes (29):
IFNA1, HPGDS, PRKCD, VEGFA, INSRR, IFNA13, CFTR, CRP, EGF, LTA, TPMT, IFNA2, ZMYND10, ITPA, NAT2, IL3, IL4, IL13, BATF2, FLNA, PER2, FRMD7, IFNL1, IL10, CXCL1,
CSF2, CCR2, IFNB1, GSTP1
